Gene set: sleeping sickness
Species: Homo sapiens
Database: Harmonizome dataset DISEASES Text-mining Gene-Disease Association Evidence Scores
Description: A trypanosomiasis that results from infection by Trypanosoma brucei and gambiense, which is transmitted by the bite of an infected tsetse fly (Glossina spp). The symptoms include fever, headache, joint pain, itching, confusion, sensory disturbances, poor coordination and sleep disturbances. (Human Disease Ontology, DOID_10112)
Set type: disease
Association: gene-disease associations from automated text-mining of biomedical literature
Measurement: association by text-mining

Genes (178):
APOL1, TBPL1, ODC1, SRM, CPZ, AMD1, DNAH10, TWF1, HPR, CTSL, CD200R1L, TBCCD1, TENT2, TBR1, ADK, GSR, TIMM50, RBKS, GNPNAT1, PIGB, MARS1, GALE, DHFR, FARSB, PIGL,
CHN2, POLI, COX6CP4, ACSS2, NTSR1, FDFT1, GAPDH, FARS2, UGGT1, ADSL, TNF, CTSB, DECR1, LAP3, GAPDHS, EARS2, CXCL13, PIGT, MAT2A, COG8, DNAJB1, TF, VARS1, DOHH, PGM2,
TMSB10, CTPS1, SPAG6, CXCL10, HP, MAT1A, CDC6, ARHGEF19, DOCK4, GTSE1, CLPB, NAGPA, ME1, VPS72, CC2D2A, NMT1, GALC, SEC63, SARS1, APOA1, LARS1, FDPS, IL10, MKS1, FBXO17,
TFRC, ANTXR2, PEX14, TIMELESS, NARS1, PTMS, PDE4A, OAZ1, RAE1, SMS, TENT4A, SQLE, UGP2, NOS2, CYP51A1, DNAI1, KMO, USP18, SHMT2, EIF2AK4, AANAT, DNAH9, CD244, UTS2R, ARL6,
AFM, CPB2, CD1D, PKD2L1, VCAM1, ICAM1, SLC46A1, OFD1, TST, SCD, HSP90AA1, SET, ADA, GTF2B, GLRX, MYH9, CD200R1, RETNLB, SATB2, ABAT, PFKM, IFNAR1, SRRM1, AARS1, TACR1,
UPP1, TINF2, SLC67A1, CTRL, PPP5C, ALB, HVCN1, CPA6, CCL3, ACTA2, DDAH1, STK38, CD4, MT3, APOBEC3G, IL1A, SLC19A2, IL2, DHPS, TNFRSF13C, PTGDS, TAC1, OR10A4, DHODH, KLHL27,
ABCC3, GFER, TARS1, SIRT5, SIRT4, IGHV1-2, DNM2, SIRT7, G6PD, SHMT1, DAXX, SH3BP5, NSF, CD200, AHCY, IFNG, HK1, HES5, PREP, PDE5A, SERPINE2, IL2RA, SIRT6, MTAP, WARS1,
CTSS, IFNGR1, TK1
